Organism: Homo sapiens
Source: Enrichr library Rummagene transcription factors
Set type: gene sets mined from supplementary tables of open-access papers
Resource: https://rummagene.com/

Genes (153):
ABHD4 ACOT7 AGPAT5 AIF1 ALDH3B1 ANAPC7 AOAH ARHGAP30 ARRDC2 ATG16L2 ATP2B4 B3GALNT1 BAG3 BBS2 CABLES1 CAMK2G CC2D1B CCND2 CD55 CD82 CDK5RAP3 CEBPA CELF2 CFLAR CISD3
CITED4 CKAP2L CTAGE1 CTAGE15 CTAGE4 CTAGE6 CTAGE8 CTAGE9 CTSG CXCR4 DDIT4 DNTTIP2 DPEP2 DSTYK DUSP6 ELL ELMO1 ETHE1 F11R FSCN1 GADD45A GFPT1 GINS3 GLRX GNB1L
GPX1 GSN HCST HM13 HMGCS1 IER5L IFNGR1 IGFBP7 IL17RA IL1B INO80C IRF1 IRS2 JMJD4 JUN JUP KCNAB2 KRTCAP2 LAPTM5 LDLRAD3 LRRC8C LSM14B MCAT MIA2 MLC1
MYL12A MYL12B NDRG1 NFE2 NKG7 NUCB2 OGG1 OLIG1 PARL PARP8 PDCL3 PFKFB3 PFKFB4 PLPP3 PPP1R18 PPP1R3B PRDX1 PRG2 PSTPIP1 PTGER4 PTPN22 PTPN23 PTPN6 RALB RASAL3
RASGRP2 RASGRP3 RASSF2 RASSF5 RCBTB2 RFFL RFX2 RGS3 RHOB RIN3 RNASE2 RNASE3 RNF24 SEH1L SGTA SH3BGRL3 SLA2 SLC20A1 SLC25A19 SLC2A1 SLC2A14 SLC2A3 SLC39A11 SLC43A3 SMC3
SNX3 SPIN1 SRGN STING1 SYTL1 TCTA TFIP11 TLE4 TMEM237 TRAP1 TRAPPC9 TRPM2 TSN UBASH3B UBL3 USP15 VPS13B VPS8 WAPL WT1 YWHAZ ZBED5 ZBTB16 ZFP36L1 ZFP36L2
ZMAT3 ZNF438 ZNF646

Gene set: PMC3419980-leu201249x4.xls-POLII-RUNX1ETO expression-All Gene Regions Having RUNX1-ETO Peaks Genes Where PolII Changes And Show More Than 2 Fold Differential Expression RUNX1
Study: PMC3419980
